postsynaptic recycling endosome membrane
Danio rerio, Gene Ontology annotations

The lipid bilayer surrounding a postsynaptic recycling endosome.

Identifier: GO:0098944
Parent terms: is a postsynaptic endosome membrane; part of postsynaptic recycling endosome
Aspect: cellular component
Evidence codes: IEA electronic annotation; ISS sequence or structural similarity

Genes annotated directly (1):
- zdhhc2 (zDHHC palmitoyltransferase 2): located in, ISS; IEA
